Organism: Rattus norvegicus
Source: Gene Ontology annotations
Aspect: biological process
Evidence codes: IMP mutant phenotype

Genes annotated directly (1):
- Lep (leptin): involved in, IMP PMID:20448142

GO term: negative regulation of glutamine transport
Any process that stops, prevents or reduces the frequency, rate or extent of glutamine transport.
Identifier: GO:2000486
Parent terms: is a negative regulation of organic acid transport; is a negative regulation of amino acid transport; is a regulation of glutamine transport
Regulates: negatively regulates L-glutamine transport
